Set: abnormal umbilical cord blood vessels
Species: Homo sapiens
Database: Harmonizome dataset HPO Gene-Disease Associations
Link: http://compbio.charite.de/hpoweb/showterm?id=HP:0011403
Set type: phenotype
Association: gene-phenotype associations by mapping disease genes to disease phenotypes
Measurement: association by data aggregation

Genes (10):
CCDC22, FANCB, FOXF1, GATA6, HOXD13, MKS1, SCARF2, VANGL1, WASHC5, WNT3
